# GOBP_INTRACILIARY_RETROGRADE_TRANSPORT

Organism: Mus musculus
Source: MSigDB 2026.2.Mm, GO biological process

intraciliary retrograde transport

Members (18):
Arrb1, Bbs1, Cilk1, Dync2h1, Dync2i1, Dync2i2, Dync2li1, Dynll1, Dynlt2b, Grk2, Ift122, Ift140, Ift27, Ift43, Ttc21a, Ttc21b, Wdr19, Wdr35

Exact source: GO:0035721
